Organism: Homo sapiens
Source: ChEA3 tissue library, breast
Content: genes co-expressed with the factor in samples of this tissue

Co-expressed genes (300):
ZNF549, NANOG, TCF23, CTD-2245F17.3, IDO2, ZNF726, PCDHGA6, ZNF766, ZNF665, ACBD7, MORN3, ZNF283, C5AR2, ZNF483, ZFP14, PRR23C, ZNF674, IZUMO1, CLNK, CA5A, NMNAT1, ZNF850, RP11-307A17.2, CEP112, ZNF556,
AP006285.1, AP006285.2, C2orf81, SLC36A2, ZNF321P, ZNF8, ZNF844, ZNF793, ZNF772, FCAR, SEC14L6, PLCXD1, HYKK, RP11-1016B18.1, PSPN, ZNF440, TMEM67, RPS6KA5, DAPK2, SLC35E3, ZNF765, SAG, DRAXIN, ZNF383, ZNF713,
TVP23C, ZNF675, CCL16, TPTE2P2, WDR31, CYB5R5, ZNF891, ZNF396, LRRC57, DDX25, ATP1A4, SLC26A8, ZNF568, LINC02210, MCF2L2, MAP3K15, FAM221A, ZNF554, CCDC125, ZBTB25, RP1-296G17.3, RP11-111M22.2, SLC25A16, GTF2IP7, DNAL1,
AICDA, RP11-169L17.3, LRRC36, ZNF506, ZNF544, LRTOMT, MAPKAPK5, OR7D2, CFAP221, HAP1, SNX29P2, ATP6V0A2, ZNF605, TMEM116, MIR9-1HG, RP11-308D16.2, MSANTD1, RP11-58E21.1, MEIOC, ZNF716, ZNF677, ATCAY, AC110926.4, CTD-2547L16.3, VSIG1,
RP11-820K3.3, AC016712.1, ZNF347, CRX, CDH7, RP11-646I6.3, ZNF724, RPS6P20, HAMP, ZNF345, MOBP, MS4A10, KIR3DX1, NLRP12, LRRC2, ZNF419, MTO1, OLA1P2, RP11-74M13.4, C2orf92, ZNF791, RP11-231P20.2, OLA1P3, ACOT11, CNR2,
FOXL2NB, MTCO1P25, ZNF611, ALG11, RP11-551L14.4, GALR1, CRPPA, TMEM52B, HINFP, LRMDA, AS3MT, SCN3B, TMEM236, SLC4A5, TMEM192, ZNF225, DHODH, ZNF619, SMIM31, FFAR4, THAP6, RP11-570L14.1, ZNF445, SLC24A4, GPR82,
TMEM266, RP13-198D9.4, GABPB2, ZBTB8B, PATE4, MDS2, PNLIPRP1, TCEANC2, MRLN, ZNF667, XPNPEP3, SLC7A14, SLC51A, ACTG1P9, PRND, DACT3, GSG1, ZNF583, ABRAXAS1, FAM153B, WHAMM, RP11-586D19.1, UQCRHL, KLRD1, SLC5A5,
LRRTM4, ASB18, ZNF264, METTL2B, GTF2IRD2, FGF13, SIGLEC8, ZKSCAN3, NPFFR1, KIF6, CYP17A1, LYRM7, RP11-444E17.6, RP11-2I17.1, KLHL33, SETDB2, TSPAN10, FBXW10, LRRC19, TMEM169, TYW5, PKD1L2, AP4S1, CREG2, ASPA,
RP11-124D2.7, ODAPH, BNIP3P28, RIPPLY3, RNF125, ZNF835, RP11-455G16.1, MANSC1, CCDC30, CASP16P, CHST6, SLC47A1, CFAP97D1, TOGARAM2, PCDH11Y, GEMIN6, PCDHB1, SLC6A20, SCAI, SPEF2, OTOA, ZNF90P3, SLC19A4P, ZNF470, CA5B,
SLC25A34, NPHP1, NOS1, HELB, ZNF519, ZNF829, RP11-10O17.1, CATSPER2, ZNF708, TMEM68, DCDC1, GOLGA6L22, ZNF562, RILPL2, AIRE, CRYZL1, CATSPERG, ZNF154, RP11-339B9.1, GVQW1, CFAP263, PAPOLG, LRRC37A9P, RP11-44F14.1, C2CD3,
PPIP5K2, SLC14A2, DDX50P1, CCR4, LPO, TSLIG3C, UNC80, TRMT9B, RP11-648O15.1, DLEU1, DYNC2LI1, LMNTD1, CA14, AL354828.2, NIBAN3, RASEF, EYS, DPY19L2P2, EFCAB11, ZNF429, TCTN2, CHST12, AC136289.1, ZNF546, CLLU1,
MTND4P30, NR5A2, ZNF70, STMND1, SLC16A10, RP4-701O16.5, RAD51D, TSSC2, CDC20B, ATP6AP1L, ZNF774, ZNF430, PAAF1, KCTD19, ZSCAN2, KCNA7, UBE2Q2P2, AGBL4, HYAL4, WDR17, MYL10, TNNT2, CTD-2521M24.4, IGHVII-30-43, TCTN1

Transcription factor: ZNF329 (zinc finger protein 329)
